PRDX5
Homo sapiens, miEAA, miRTarBase mature

microRNAs (12):
hsa-miR-1205, hsa-miR-1265, hsa-miR-1286, hsa-miR-219b-3p, hsa-miR-302f, hsa-miR-3688-3p, hsa-miR-4722-5p, hsa-miR-4733-3p, hsa-miR-4764-5p, hsa-miR-570-3p, hsa-miR-744-5p, hsa-miR-873-5p
